Organism: Mus musculus
Source: miEAA, GO Annotations indirect mature

microRNAs (112):
mmu-let-7b-5p, mmu-miR-106a-5p, mmu-miR-106b-5p, mmu-miR-1192, mmu-miR-1195, mmu-miR-1199-5p, mmu-miR-124-3p, mmu-miR-125a-3p, mmu-miR-129-5p, mmu-miR-132-3p, mmu-miR-139-5p, mmu-miR-142a-5p, mmu-miR-145a-5p, mmu-miR-149-5p, mmu-miR-155-5p, mmu-miR-15a-5p, mmu-miR-17-5p, mmu-miR-181a-5p, mmu-miR-181b-5p, mmu-miR-181c-5p, mmu-miR-181d-5p, mmu-miR-1896, mmu-miR-1900, mmu-miR-193a-3p, mmu-miR-193b-3p,
mmu-miR-194-5p, mmu-miR-1943-5p, mmu-miR-1952, mmu-miR-1971, mmu-miR-1981-5p, mmu-miR-19b-3p, mmu-miR-20a-5p, mmu-miR-20b-5p, mmu-miR-212-3p, mmu-miR-214-3p, mmu-miR-216b-5p, mmu-miR-216c-5p, mmu-miR-223-3p, mmu-miR-24-3p, mmu-miR-26a-5p, mmu-miR-27a-3p, mmu-miR-291a-3p, mmu-miR-294-3p, mmu-miR-295-3p, mmu-miR-297a-5p, mmu-miR-297b-5p, mmu-miR-297c-5p, mmu-miR-301b-3p, mmu-miR-302a-3p, mmu-miR-302b-3p,
mmu-miR-302d-3p, mmu-miR-3058-5p, mmu-miR-3059-5p, mmu-miR-3064-3p, mmu-miR-3082-5p, mmu-miR-3089-5p, mmu-miR-30e-5p, mmu-miR-3103-3p, mmu-miR-3105-5p, mmu-miR-3110-5p, mmu-miR-324-3p, mmu-miR-329-3p, mmu-miR-335-3p, mmu-miR-340-5p, mmu-miR-342-3p, mmu-miR-3471, mmu-miR-3473c, mmu-miR-3473d, mmu-miR-34a-5p, mmu-miR-350-3p, mmu-miR-3569-3p, mmu-miR-362-3p, mmu-miR-362-5p, mmu-miR-363-5p, mmu-miR-377-3p,
mmu-miR-384-3p, mmu-miR-421-3p, mmu-miR-425-5p, mmu-miR-450b-3p, mmu-miR-450b-5p, mmu-miR-452-3p, mmu-miR-466f-3p, mmu-miR-466q, mmu-miR-467f, mmu-miR-495-3p, mmu-miR-499-3p, mmu-miR-505-3p, mmu-miR-509-5p, mmu-miR-5113, mmu-miR-5123, mmu-miR-5125, mmu-miR-5135, mmu-miR-541-5p, mmu-miR-664-3p, mmu-miR-665-3p, mmu-miR-669c-3p, mmu-miR-672-3p, mmu-miR-674-5p, mmu-miR-683, mmu-miR-686,
mmu-miR-693-5p, mmu-miR-717, mmu-miR-743a-3p, mmu-miR-743b-3p, mmu-miR-759, mmu-miR-7b-5p, mmu-miR-804, mmu-miR-876-5p, mmu-miR-883a-3p, mmu-miR-883b-3p, mmu-miR-9-5p, mmu-miR-93-5p

microRNA set: autophagosome assembly (GO:0000045)
